microRNA set: long-chain fatty acid import into peroxisome (GO:0015910)
Species: Mus musculus
Database: miEAA, GO Annotations indirect mature

microRNAs (17):
- mmu-miR-24-3p
- mmu-miR-541-5p
- mmu-miR-3064-5p
- mmu-miR-3087-3p
- mmu-miR-15a-5p
- mmu-miR-345-3p
- mmu-miR-3470b
- mmu-miR-3110-5p
- mmu-miR-5125
- mmu-miR-129-1-3p
- mmu-miR-1896
- mmu-miR-1971
- mmu-miR-9-5p
- mmu-miR-129-2-3p
- mmu-miR-3085-3p
- mmu-miR-34b-5p
- mmu-miR-1981-5p
